microRNA set: GO0030029 actin filament based process
Species: Mus musculus
Database: miEAA, miRWalk GO mature

microRNAs (6):
- mmu-miR-149-5p
- mmu-miR-17-5p
- mmu-miR-223-3p
- mmu-miR-30e-5p
- mmu-miR-340-5p
- mmu-miR-7b-5p
